Set: HEMOCHROMATOSIS, TYPE 1
Species: Homo sapiens
Database: Enrichr library DisGeNET
Set type: genes associated with a disease
Resource: https://www.disgenet.org

Genes (64):
TFRC UROD MDM2 HP FUT2 SLC46A1 TSPYL2 HLA-F BMP6 HLA-B HFE SEC23B CP BCO1 HAMP BMAL1 B2M NUP42 IL6 FTL HLA-H APOE TNF CDAN1 SUCNR1
HPGDS GC TRIM31 CALR TMPRSS6 SMAD7 GAPDH COX8A TFR2 LINC01194 TF FTH1 F5 HJV EPO HEPH ALB PGF IGFALS ZKSCAN8 IGHG3 GAST SOD1 UBL3 ATP12A
FOXC2 AICDA ATP4A HLA-A GSTP1 TP53 UBE2D1 ALDH2 MCIDAS CYBRD1 SLC11A2 SLC40A1 FXN HLA-C
